# supraoptic nucleus, right

Organism: Homo sapiens
Source: Harmonizome dataset Allen Brain Atlas Adult Human Brain Tissue Gene Expression Profiles
Set type: tissue
Association: gene-tissue associations by differential expression of gene across tissues
Measurement: gene expression by microarray

High expression (1641):
ADCY3, FUT5, PALD1, S100P, GALR3, LOC100132062, DRG2, RIGI, OR51A7, HLA-B, HLA-J, HLA-C, HUS1B, SUCO, CDA, RCC1, ODAM, TRIM21, PCDHB1, ACE, IFIT3, VPS39, KLF16, HLA-F, SEC11C,
TLE3, ITPR3, FXYD5, MANF, MAPRE1, HLA-E, HLA-A, OASL, VAX2, STRAP, RSAD2, IL32, SSR4, SHE, SSR1, AVP, FKBP11, PECAM1, BTN3A2, DRD3, NMB, CYYR1, ASAH1, ERAP2, HLA-H,
CCND3, CAPRIN2, GDF15, SDF2L1, HSPA5, MEST, APOBEC3F, TMEM255B, EEF1B2, PNPLA6, BABAM2, PCOTH, SEC61B, ACP5, NID1, C1orf54, CD34, CCDC71L, A2M, FOXD1, FSAF1, GPR132, PPP4R1, GNG11, IFITM2,
DDX60L, EPSTI1, EIF3M, CXCR4, CTSC, ICAM2, HM13, KANK3, B2M, LMAN1, MEDAG, PLPP4, ADGRL4, LINC01126, KCNE4, IFITM3, SIAH1, HYAL2, SLC41A2, EMCN, HLA-G, DPEP2, ECE2, ASPN, APRT,
ABCG2, GSC2, OLFM4, ZBTB11-AS1, SESN3, TPP1, CD48, MYH15, MFSD2A, ZNF366, SLC35F6, SERPINB6, PYCR1, PTBP3, FKBP2, UBE2J1, OS9, HERPUD1, SRGN, SURF4, LINC00839, FBXO2, ETNK1, PHOX2A, P4HB,
TXNDC15, CLEC2B, IFIH1, HSP90B1, VEGFA, C2, BTN3A3, ERLEC1, C16orf89, DAPL1, POU3F2, ADIRF, CEACAM16, SCGN, SAT1, ARL5B, HLA-DRB1, FOSL2, RDH10, LRRC17, SLC38A5, PTPRG, CLIC1, CASP4, AKR1C3,
MYC, KDELR2, TAP1, FHL1, NECTIN2, LOC392196, NDUFAF6, PCBD2, DNAJB9, M1AP, CASP5, PSME1, EAF1, RPLP0, RHOJ, CD27, CITED1, CEACAM1, GBP1, DTX3L, SFRP2, MCL1, SDC2, PPIB, USP18,
HGF, CD58, CETP, GOLGA8IP, DNAJB11, IFITM4P, MRPL17, DRAM1, TGIF2, SLC4A11, ABI3BP, CASP7, DERL2, KLHL15, AMOT, CALR, MAFF, ECE1, CLDN5, DUSP14, USP10, TNFSF10, RPN2, HSPB9, CNGA3,
SLC3A2, CCL2, GBP3, TCN2, ID1, SIK1, NUCB2, ZNF623, PRKG1, PARP9, LAMC3, DDX60, SIM1, OXT, JAG1, SNX31, RIPK2, PARP14, TM4SF18, FIGN, CCL5, RNF7, FAM86C2P, LIPH, HOXD11,
HLA-DRB4, AHNAK, CTSS, PPP1R13L, PCSK1, TRIM25, PTH2, TENT5A, TMSB4XP8, IL7, ROBO4, CCDC141, SLC25A51, PLSCR1, ITGA6, OAS2, APOL6, SLFN11, PGF, CTSB, LOC494141, B4GALNT3, BMP2K, MYD88, SLC15A3,
LINC00926, SSR4P1, ARHGEF15, SERPINA3, HES1, INSYN2A, ZC3HAV1, RPL31, LEPR, BGN, HIC1, RNASEK, OSTCP2, TEX264, ADPRH, IFITM1, DERL3, GPR176, SAMD9L, DNAJC1, CBR4, CD69, ITGAL, CFHR4, UBE2L6,
ELL2, GEM, FAM120C, ATOH7, TFG, SLC1A1, IMPDH2, LGALS9C, RNF217, P2RY8, B4GALT1, CCDC86, RPLP0P2, SND1, KCNE1, TGFBI, HLA-DQA2, ZFP36, PPP2R1B, TMED5, HCST, FBXO42, ISG15, GH2, MOV10,
PNP, JUNB, MARCO, SLC9A9, TBC1D8B, FZD4, ATP6V0E1, ABCB1, DNAJC10, SPINK8, GAL, SPICE1, NKG7, ASB9, SAMD9, TLR3, TUBB1, PDIA3P1, OR10W1, CLEC14A, CD74, DDAH2, LIMS2, GADD45B, TSPAN3,
ID3, SFRP4, RGS1, MYL12A, RIOK1, SH2B3, ARMCX1, RPP40, MX2, RNF19A, TRIM42, FAM186B, STARD7, SNX2, PLXNC1, MPEG1, DEPDC4, LSR, SLC33A1, SLCO2B1, SOX17, CDC42EP3, SMIM30, KDELR1, H2AC12,
ANTXR2, TNFRSF10C, ANKHD1-EIF4EBP3, IFIT1, MUC3B, CHL1, CMTM3, CH25H, ADGRF3, CXCR5, CREM, EIF4EBP1, RABAC1, NAMPT, ESD, MYLK2, GORASP2, CSTB, CTSZ, CD55, CYTIP, PFKFB2, TGM2, C4A, EZR,
TMEM9, KLF4, SLC43A3, GZMA, APOBEC3G, PCK1, STAT5B, GPX8, PSMB8, EEF1A1P24, ATOH8, CD109, ZDBF2, ACYP1, MECOM, CYBA, PRKD1, PSENEN, MEGF6, CSRP2, CNN3, ZNF239, SLC10A3, TMEM204, TAGLN2,
CD38, PGGHG, CD81, S100A16, FAM86B1, ECM2, GPER1, AMMECR1, LRRC61, ANKRD37, LINC01278, PRRX1, IFI44, DHX40, WWTR1, HLA-K, CD99, UBA52, PDGFRB, TMEM164, IZUMO2, CFI, TIPARP, FUOM, PTBP1,
RLIM, PAPLN, EMP1, PTRH1, COPZ2, OR10Q1, AEBP1, PALMD, GSDMD, EIF1, PRKD3, HYOU1, SLC7A11, ARMCX2, SAR1A, GBP2, SMCO4, SNED1, SLC25A48, PTP4A1, RB1, GMFG, TRIM22, PLEKHF2, CHI3L2,
P3H2, TPT1P9, SCGB3A1, RCBTB2, APOL3, SLC22A4, ESAM, BATF2, FAM114A1, GPR85, ACOX1, BTN3A1, SPACA9, MYCT1, FLI1, CYP2U1, DCN, FSTL3, ARSL, LAMB2, IFRD1, KTN1-AS1, MYDGF, LOC647030, RBM43,
FOS, APLNR, JUN, PLAAT4, GEMIN6, LRRC8C, LRRFIP1, TBX1, BST2, CFAP210, TMED2, CMTM6, NID2, MLC1, NABP1, IFI16, INTS5, NIBAN1, F11R, GPR183, STAT1, ERO1B, MRGPRG-AS1, BPGM, PALLD,
MR1, MTARC2, BCL6B, CD93, AFF1, CLEC2D, CYREN, OSM, ANTXR1, LINC00339, LOC100287015, SEC23IP, LOXL3, CRISPLD1, PTTG1IP, HCG9, MARVELD1, AQP4, ARRDC4, IL1B, SERP1, GABRG3, EIF4A3, ZNF438, SH3GLB1,
LRRC8E, HLA-DRB3, C1R, TMEM86A, CD33, IRF2BPL, NFKBIA, UCP2, APOLD1, SNTB1, PDIA4, PSME2, IFI44L, ILK, FKBP10, IRF7, LIX1, MOB1A, CLEC1A, ABHD10, PROP1, FBH1, UBA7, CCDC7, JAM2,
TREX1, TSPAN31, TOM1L1, IL7R, CHMP1B, S100A2, SCO2, TNFRSF1A, HBB, PROM1, SUMF1, TMEM150A, CLIC3, TMX1, ITGB4, MNX1, KIF26A, SLC18B1, HLA-L, MOB3A, STOM, TMEM18, ANGPT2, YIPF4, DSE,
TGIF1, SLC7A5, OSGIN2, ALAS2, APEX1, PDIA3, TRIM34, RPN1, ADRA1A, CDC14A, OSTCP1, CLCN1, FGFBP2, ISG20, SMIM1, SULT1C4, SLC39A8, F5, PLEKHA4, LOC400750, HERC5, IFNAR2, SLC30A1, NRL, ERAP1,
FLT1, TRABD, PRDX4, TMEM126B, CP, TRIM5, DTNA, MMAA, MARCHF7, MASP1, CCRL2, PLAC8, MX1, SLC2A9, ASCC3, EMP2, POLR2L, CASP1, TGFBR3, EMP3, CEBPD, PAWR, WDR48, TMBIM6, LINC-PINT,
JMJD1C-AS1, FAM111A, H2BC9, SLC16A6, IFIT2, SERTAD1, DOCK11, H2BC6, HLA-DMA, OSTC, NFE2, SMG1P5, LPAR6, ETFBKMT, SKAP1, OPRM1, DNAJC24, ZEB1, AGPAT5, ACE2, GNG10, CD163, AP3M1, GPC4, PELO,
TOB1, PTPRO, TRIM38, EDNRA, SQOR, LOC100131294, CMPK2, PPY2P, FCMR, HSPB1, LAMA4, CTSH, TMED10, COL1A2, EPHX2, TNNI2, PSMA7, TCEAL8, TNPO1, PML, TIMP3, AGPAT1, STK17A, NR4A1, ADCY4,
TXNDC17, CXCL2, RAB20, NFATC1, MIR22HG, SPANXB1, GNL3, ARHGAP27P1, TMEM238, PDCD5, SNX7, GLOD4, PNRC2, RBAKDN, GFAP, TRAM1, SLIT3, MRO, EIF4EBP2, UST, TFEC, DDR2, YAP1, RFX4, ZNF474,
RUBCN, ALDH9A1, FGF23, FCGRT, PON2, CBLN4, KRTAP8-1, GBP4, GPR35, CYP1B1, SLC7A5P2, RCN1, DNAAF19, ELAPOR1, OAS1, DNAJC3, VIM, MS4A6E, FAM167A, VIP, UQCC2, PIGP, TPT1, MSX1, COBLL1,
HIGD2A, GTPBP8, ANXA1, CD248, ADAM12, TMEM217, ARHGAP42, DSC2, ANO9, RAC2, ACTA1, H2BC13, MCC, LGALS3, LINC00310, CASP10, FRG1, LOC400590, HHEX, DUSP1, SLPI, SCARF1, MCUR1, ZFP36L1, H3C4,
LOC646903, PAPOLA, IL18R1, IFI30, CYSTM1, ADAMTS9, CC2D2A, COL6A2, FAM86B3P, PLPP5, TJP2, BTG2, RNF2, DIPK2B, PDIA6, PPIF, NCBP2, CAV1, ASB12, TGM7, CAPSL, SRP54, RADX, AXL, OTP,
ARF4, TMEM263, MMP14, REM2, RNASE6, RAB29, SERPING1, MCFD2, FOXF2, CFAP20DC, FYTTD1, TCTN3, RRN3P2, NMD3, PLXNA3, MXRA8, ST6GALNAC1, CALY, TM9SF1, DAD1, ELP2, DARS1, FBLN5, GSTM3, SH3BGRL3,
ATF3, S100A4, HCP5, ASPG, CSF2RB, DAP, CNOT4, ALG11, TEAD3, ADRA1B, CD44, BMP6, MAPK1IP1L, MLEC, CKS1B, TXNRD1, MED12L, TRIM27, DBI, MYOZ1, USHBP1, SPX, GBP6, ACVR1, GSTK1,
MT2A, SLC4A4, H2BC17, TMEM87B, CRTAP, FOXQ1, IFI6, GALNT3, SSR3, GXYLT1, S100A3, PLTP, TSACC, CSF3R, PRM3, NAGK, MSRB3, DYRK3, DNAJC15, RRAS, CALHM6, ETS1, YBX3, TROAP, OAS3,
DEUP1, CTSO, C20orf141, MYO1B, CRLS1, CMKLR1, VNN2, CENPL, TET2, GNG12, NEBL-AS1, SPDYA, PHYHD1, SSPN, COL1A1, MS4A4A, BHMT2, TMEM114, ADRB2, POLR1F, ZSCAN2, FPR1, NRARP, SAYSD1, RAE1,
FNDC3B, CAAP1, ITGA1, IQCK, FBXO8, ABRAXAS1, NPY2R, MRPL1, OLR1, MALL, FLNA, RAB13, MRPS6, GYG2, CEBPA, TTC12, H2BC12, OR10A2, FN1, FGD6, SERPINB1, TACR2, POLR3G, MAJIN, H2BC7,
SUSD1, ANO6, PLSCR4, TGFB1, KRTAP4-3, LOC100132249, SLC19A3, CEBPE, H2BC4, LYL1, TMEM40, SVIL, ITPRIPL2, CKLF, LDAH, CFAP300, STARD3NL, CXCL11, SLC5A3, ANKRD13C-DT, LOC339803, ACSL5, BLOC1S5, NMI, LOC728613,
HNMT, PLEKHG2, DHRS2, AGTRAP, SEC61G, PROSER2, PDYN, EPHX3, CARD6, HLA-DOA, COLEC12, MTMR8, LOC100129034, VSIG4, HEYL, ABCC9, SLC52A3, H2BC3, TMEM88, LCK, SPHK1, PRKX, MFSD1, DPY19L3, PPP1R11,
LY96, ZNF471, NKAIN4, PLCE1, H2AC20, ATF2, ERICH2, CPNE3, ODAD2, RPL23, CATSPER4, PLEC, ARHGAP15, SLC7A1, FERMT2, ZNF275, LRP10, LOC100294033, C1S, GOLIM4, CLIC5, LPAR4, GSTM1, LOC79999, ITGB1,
FIG4, DDX3Y, FCGR2A, PTTG2, LOC100130100, RAB32, TMTC3, SVOPL, TCTA, ITGBL1, SWI5, NOD1, F13A1, RNF181, PSMB9, ULK4, SLC6A13, C1QTNF1, BNIP2, RHOC, TMEM45B, SELENOM, ALG13, GIMAP5, GIMAP7,
AARD, C2CD4B, NR4A3, EDEM1, PTTG1, ABI3, TRIB1, LUM, BET1L, KLF2, GART, VASP, RPS26P11, DYNC2I2, RNF128, LOC728673, CATSPER3, FGR, PRPS1L1, EHD2, SORBS1, WDR77, C6orf62, ARHGDIB, LYVE1,
ADIG, H2AC15, IGFBP7, COL25A1, ALDH3A1, CD302, STAB1, FAT4, RTP4, PON3, PABPC4, SOX9-AS1, TAF10, IGF2R, MESD, PLP2, ANO10, RAB11FIP1, ADRB3, PPP1CB, LINC01565, NONO, EPAS1, DEFB104A, B3GNT5,
SMIM20, MSN, CDV3, NOTCH2NLA, PDLIM4, F3, FSTL1, KRTAP5-2, PFKFB3, HVCN1, HBA1, TH, H2BC26, PRTG, KLHDC7A, USP30-AS1, FAH, PHLDA1, RCC2, SCO1, RAP1B, ZNF683, CALD1, ST6GALNAC2, SOX9,
SNRPF, AZI2, PRORP, SBSPON, ITIH2, CTTNBP2NL, PLCD1, EXOC1, ADGRF5, LOXL1, EDDM3A, LOC646517, POLR2J2, VCL, CDC16, CYBB, PTGER1, SP140L, MGST2, BEX3, LGALS9, ZBTB7C, FOSB, FARSB, TMF1,
PTPRC, EFEMP2, VTN, ASF1B, TXNRD3, PF4, PPIL1, EIF4A1, THSD1, CCDC8, PRY2, LIPT2, CYP24A1, TMEM234, LOC100130331, UBE2D3, FAM107A, TSC22D1, PLAC9, DDOST, MTHFD1, GJA1, FERMT3, ABCC6, UBD,
H2BC11, PABPC4L, GEMIN5, AEN, HBA2, MMGT1, RNF135, HLA-DQA1, RIMKLB, PABPC1, EEF2KMT, GZMH, TTC8, RIC8B, C3AR1, KRTAP5-9, MATN2, ACER1, GFPT1, RPAP3, RNF213, IL17RD, RNASEH1, ECEL1, XBP1,
MAP3K2, LFNG, MARVELD2, TRDN, TUBA1C, FOXC1, IL3RA, PROS1, TNFRSF19, HSPB8, DOCK6, SSX5, LINC00886, HLA-DMB, AKR1C4, ADAMTS1, HCG4B, PNPLA5, FCGBP, MNDA, TMC8, PI4K2B, NECAP2, DHRS3, SLC49A4,
TSPAN6, FBXL13, CLEC7A, C5AR1, ACTR10, SLC16A4, NUDT19, DENND2C, CDC27, MIR4435-2HG, EVX1, SAMHD1, SUCLG2, NOTCH2, FIBIN, SIAE, PODXL, ADORA2A, FGGY, TOR1AIP2, ARFGEF3, WLS, ERG, IL4R, GMIP,
MSR1, FAM86C1P, SLC35F5, CCDC80, TTC38, CIMAP3, HLA-DRA, TBC1D1, H2AC6, TNFRSF10B, CALCB, CYBRD1, NPB, EEF1A1P9, HMBS, GOLM1, BSCL2, OXLD1, RASIP1, SLC44A2, MRPS11, PDIA5, ECI2, TRAF3IP2, OGFRL1,
CIROZ, HIPK3, CEACAM21, EIF1P3, H2BC14, EOLA1-DT, ZC3H12A, PRND, ATXN10, H4C4, RIPK1, LOC100133211, GADD45A, KRTCAP2, CA5A, FUCA2, GGT5, ZSWIM9, IER2, PARP12, NOCT, PTTG3P, ACKR2, PDE7B, SUMF2,
TIMP1, PPCS, MFHAS1, PAQR7, WASHC3, LAP3, NAPSB, KLHL41, BOD1, UBE2E1, YES1, TMX3, SDE2, STON2, UBALD2, IQGAP2, SPCS3, TYROBP, ZNF443, KDELR3, PTGFR, TTLL9, IGKV1D-8, SP3, STAT3,
NEDD9, TTC22, STRA6, KRT7, C9orf85, DCAF13, MTTP, CSF1R, CREG1, NADK2, ARG2, SLC2A1, ADAP2, TYMP, PINLYP, MDFIC, CLXN, SLC15A2, TBX2, NELFE, CPT2, NOL7, C8orf88, CCNA1, LIG1,
VAMP5, KCNMB1, SLC2A5, GGNBP1, CD274, CXCL12, TMEM220, PHKB, TCEAL9, TRIP6, RPL14, ACAA2, ATOX1, CXXC4, CADM1, MIR205HG, CRACR2B, CXCR1, PDGFB, SLC25A21, NEMP2, TTN, ZNF33B, GRAP, SERPINH1,
VMA21, LOC388849, GRAMD2B, SIL1, SDCBP2, TMEM179B, MYL3, ID4, PIK3C2A, BEX1, ODAPH, CANX, SNORC, DSP, BCAN, PLBD1, PPP1R18, OR7E156P, CFH, SSBP1, DDX3X, ICAM1, ZNF621, UBE2H, TTC23L,
CGB5, DCLK2, RFX2, ORAI1, FICD, FCGR1BP, APOM, VSIG2, MAP7D3, SEMA4B, POGLUT3, OSCP1, MRC1, ADIPOR1, ZNF593, DRD4, UBE2L3, TNC, HADHA, TMEM107, TCTN1, AGT, ECSCR, CAPS, IL1R1,
GPR4, TXLNA, COX4I2, PRR34, MT1E, NTSR2, OFD1, NLRP6, DEFA5, GALT, SMIM14, NSUN6, CIMAP1A, EEF1AKMT1, KLK4, SDC1, PI3, PAK4, CAVIN2, TTLL3, TMEM187, ICAM4, CD28, SS18, TMEM167B,
BEND4, PXDC1, MLH3, ACVR2A, S1PR3, CD320, GARIN1B, PRKAR1A, RHBDF2, GVINP1, LRRN4CL, POU3F3, LRRC15, ADGRG2, ZNF229, ABCD1, NT5E, CCT6A, ADAM17, HES5, CLDN23, SYPL2, TLCD5, NOX4, RSL24D1,
TMEM231, OR2M1P, SLC30A10, LEPROT, ZFAND5, VEGFB, OR5A1, PDCD4-AS1, ZNF516, TBXAS1, BMPR1B, COMTD1, DLK2, CRLF3, CEBPB, DPYSL3, MANBAL, KRTAP12-1, ABCB6, PRRG4, ENG, IFI27L1, CASTOR1, STING1, RTCA,
HAAO, MCCC2, COL5A1, MED21, NCKAP5L, MASTL, CHRM4, FAM182A, IFI27, SLC5A4, HLA-DPB1, ZDHHC6, SYTL5, PIK3C3, ASTN2, CWC15, SPATA4, TFPI2, UFD1, CYP4F12, ZNRD2, GBA1, FLJ44635, ULK4P3, LRIG1,
SKIL, TGFBR2, SMAD9, NIT2, WNT8A, MAP4K1, OR7C2, COPZ1, EBF3, CPT1A, CIB1, GIMAP4, BCL3, PDE10A, MAOB, SP140, PTCRA, GABRR3, EIF6, GRN, CACNA1F, VAT1L, GPR19, C1QA, SLC37A2,
ZBTB42, GBP5, DMRTA1, CLIC2, TTC36, DDX6, DHH, CFHR3, FOLR2, ZNF569, PRDX6, TIMM10B, COL3A1, PHF11, SCN3A, P4HA2, KRTAP19-5, PCDHGA7, VENTX, HACD4, GDF6, HBEGF, EEF1A1P12, ABCA1, CD247,
OR52N4, NOSTRIN, RFXANK, KRTAP12-4, PITPNC1, TMEM272, NEDD4, MMP28, TICAM2, ADK, GNAI2, ASAP1, ACSS3, LARP7, ARSD, LOC100289361, CXCL1, GLB1L, HIGD1B, FITM2, CRIPT, FGD3, CHST14, ARHGAP45, LRRC32,
PHOSPHO2, OR7A10, CD151, MGAT4C, ADGRF5P2, SIGLEC14, RAMP2, MOB1B, SIAH3, CCDC102B, NEBL, H2BC10, MLLT3, THADA, SP100, SLC31A1, KYNU, FOXL2, KCTD4, FOXI1, COQ2, LOC729305, OGFOD1, ITIH5, DNASE1L3,
MYOF, TLR4, IL33, SYNPO2, GSTA2, CDK4, G3BP1, FOXO1, FAS, RASSF3, VRK3, FGL2, CXCR3, HES4, ODC1, MCUB, GGTA1P, SSH2, SNRPD3, TRIM61, AP3B1, PLAUR, DIO3OS, RPLP2, SLC23A3,
FFAR2, EFNB1, CAPN2, MBNL3, OR10V1, NUP88, FOXP1, HOXB7, DMGDH, PCED1A, DHRS4L1, SMCO3, TMEM105, CABP2, MVP, LRRC8A, SLC30A6, RGS9, ADGRF5P1, ZACN, TMEM134, LOC391334, FABP5P3, TRIM69, FAM120A,
SRL, RPL27, IRAK4, CPE, ATAD3C, COL21A1, DNALI1, GPAM, CYP3A4, TPM2, MAGED4B, PTK7, IL13RA2, POU3F1, MS4A7, MATN3
